# female germline 16-cell cyst

Organism: Drosophila melanogaster
Source: FlyBase phenotype annotations (phenotypic class, or the anatomical structure affected)

Cyst composed of 16 cyst cells following the division of each cyst cell in an 8-cell cyst. The cells remain connected by cytoplasmic bridges following division.

Genes whose perturbation gives this phenotype (1):
- Su(dx) (Suppressor of deltex): Su(dx)<sp> (increased number) PMID:38785929; Su(dx)<JD> PMID:38785929

Further genes annotated to more specific terms (9):
- hdm (hold'em)
- mei-41 (meiotic 41)
- mus312 (mutagen-sensitive 312)
- spn-A (spindle A)
- okr (okra)
- spn-D (spindle D)
- spn-B (spindle B)
- mei-9 (meiotic 9)
- mio (missing oocyte)

Identifier: FBbt:00048534
Synonyms: germarial 16-cell cluster
Parent terms: is a female germline cyst; part of germarium
Child terms with annotated genes: cyst cell of female germline 16-cell cyst (9)
